# IKKA

Organism: Homo sapiens
Source: Harmonizome dataset Kinase Library Serine Threonine Kinome Atlas
Set type: kinase
Association: substrate-kinase associations from high-thorughput phosphoproteomics data
Measurement: protein phosphorylation by PSPA

conserved helix-loop-helix ubiquitous kinase. This gene encodes a member of the serine/threonine protein kinase family. The encoded protein, a component of a cytokine-activated protein complex that is an inhibitor of the essential transcription factor NF-kappa-B complex, phosphorylates sites that trigger the degradation of the inhibitor via the ubiquination pathway, thereby activating the transcription factor. [provided by RefSeq, Jul 2008] (NCBI Entrez Gene Database, 1147)

Genes (100):
IDH3B, EIF5B, ARHGAP35, WTAP, EMSY, CCDC88A, BNIP1, AKAP13, SEPTIN4, FNBP4, TRPS1, CYLD, EIF5, SLC2A13, CENPH, CCDC138, VCP, CHD7, CAMSAP2, DDX27, BRCA1, TJP1, STK3, STK4, RBBP6,
MIER3, MCM3, CARMIL1, LAMTOR1, HSP90AA1, ZNF609, ZMYM3, HS1BP3, CTDSPL2, YAP1, SUDS3, POP5, HID1, SAMD15, NUCLEOLIN, DOT1L, MIER1, ERBIN, HSP90AB1, BCL10, HDGFL3, NUP42, POLD1, PHLDB1, MRTFB,
TCOF1, SYNPO2, ITGB4, GOLGB1, STIM1, MAP2, RELA, FAM219B, PHF8, WWC2, BECN1, MAGED4B, XIRP2, FANCM, RLF, PRKAR2B, KDM1A, FERRY3, NUCKS1, CFAP418, EDC4, DHX29, RFFL, ERCC6, GTF3C4,
TRADD, ERCC6L, NFXL1, ANXA5, PSEN2, SELENBP1, MSL1, NOLC1, AXIN1, DEF6, TRAF1, TRPM7, LCP2, QSER1, RB1, SYNM, RAI1, CLPX, CLK3, PDCD11, ASH1L, USO1, NOP56, CTNND1, SDC1
